membrane protein intracellular domain proteolysis (GO:0031293)
Mus musculus, miEAA, GO Annotations indirect mature

microRNAs (33):
mmu-miR-103-3p, mmu-miR-107-3p, mmu-miR-126a-3p, mmu-miR-130b-3p, mmu-miR-149-5p, mmu-miR-181a-5p, mmu-miR-181b-5p, mmu-miR-1896, mmu-miR-1904, mmu-miR-1906, mmu-miR-1950, mmu-miR-298-5p, mmu-miR-29b-2-5p, mmu-miR-3064-5p, mmu-miR-3085-3p, mmu-miR-3087-3p, mmu-miR-3098-3p, mmu-miR-30e-5p, mmu-miR-3102-3p, mmu-miR-338-5p, mmu-miR-342-3p, mmu-miR-3470b, mmu-miR-377-3p, mmu-miR-384-3p, mmu-miR-466f-3p,
mmu-miR-467f, mmu-miR-5101, mmu-miR-666-3p, mmu-miR-669b-5p, mmu-miR-669f-3p, mmu-miR-684, mmu-miR-709, mmu-miR-9-5p
